# HP1BP3 human tf ARCHS4 coexpression

Organism: Homo sapiens
Source: Enrichr library ARCHS4 TFs Coexp
Set type: genes whose expression correlates most with the named gene across public RNA-seq samples
Resource: http://amp.pharm.mssm.edu/archs4

Genes (299):
ABCB10P4, ABI2, ABO, AC004980.10, ACIN1, ADAMTS10, ADD1, ADGRB3, ALG1L2, ANKHD1-EIF4EBP3, ANKRD36, AP2B1, ARHGAP11A, ARHGAP11B, ARHGAP19, ARHGAP21, ARHGEF7, ARID1A, ARL6IP1, ARMCX7P, ARRDC3, ASH1L, ASPM, ASXL1, ATF2,
ATM, ATXN2L, BRAF, BRD8, BTAF1, BTBD1, BUB1, BUB1B, C3orf70, CAPRIN1, CBX5, CC2D1A, CCDC14, CCDC18, CCDC88A, CCNB2, CCND2, CCNL2, CDC27, CDK1, CDK5RAP2, CDKN1B, CELF1, CENPE, CENPF,
CEP170, CEP192, CEP250, CGGBP1, CHD3, CIT, CIZ1, CKAP2, CKAP2L, CKAP5, CNOT1, CNTRL, CPED1, CPSF7, CREBBP, CREBZF, CTC-444N24.9, DCAF7, DDX17, DDX39B, DDX3X, DDX6, DMTF1, DYNC1LI2, ECT2,
EIF4EP1, EZH2, FAAH, FAM13B, FANCI, FBXO42, FNBP4, FUBP1, GABRE, GAP43, GAS2L3, GOLGA8A, GOLGA8B, GPSM2, GTF2I, HDAC6, HECTD4, HERC1, HERC2, HERC2P2, HJURP, HMGB2, HMMR, HNRNPA1, HNRNPA2B1,
HNRNPA3, HNRNPR, HNRNPU, HNRNPUL1, HSPA14, HUWE1, IGKV1D-17, ILF3, INCENP, INTS3, IRAG2, KAT6A, KAT6B, KDM3B, KHDC4, KHDRBS1, KIDINS220, KIF11, KIF14, KIF15, KIF20A, KIF23, KIF2C, KIF4A, KIF5B,
KIFC1, KLHL28, KMT2A, KMT2D, KNTC1, KPNA2, LBR, LDB1, LEF1, LENG8, MACF1, MAN2A2, MAPK1, MARCKS, MARF1, MBTD1, MCM3AP, MDC1, MED12, MED13L, MIB1, MKI67, MLYCD, MPPED2, MSI2,
MTOR, NCAPD2, NCAPG, NCAPG2, NCKAP5, NDC80, NEK2, NEMP1, NFAT5, NIPBL, NONO, NPEPPS, NR2C2, NRXN1, NSD2, NSD3, NSUN5P1, NUF2, NUFIP2, NUMA1, NUP153, NUP210, NUP214, NUSAP1, OGA,
OGT, PABIR2, PAK2, PAXBP1, PBK, PBRM1, PCF11, PCGF3, PCM1, PCNT, PDS5A, PDZRN3, PHF10, PHF19, PHIP, PIANP, PICALM, PIKFYVE, PJA2, POGZ, POLE, POM121, PPP2R5C, PRAME, PRC1,
PRKDC, PRPF8, PRRC2A, PRRC2B, PTAR1, PTP4A2, PTPRZ1, PUM2, QKI, RABGAP1, RAD21, RBM12B, RBM33, RBM39, RBM5, RIT2, RP11-157D18.2, RP11-488L18.4, RP11-720N19.1, RP4-713B5.2, RTF1, SETD5, SETDB1, SF1, SF3B1,
SFPQ, SLC35E2B, SLCO1C1, SMARCAD1, SMARCC2, SMC1A, SMC4, SMG1, SNRNP200, SP3, SPAG5, SPAST, SPEN, SPG11, SPTAN1, SRCAP, SRRM2, STRN, STX7, STX8P1, SUGP2, SUZ12, SYNE2, TAF1, TAOK1,
TARBP1, TCF4, TIA1, TIMELESS, TMPO, TNRC6C, TOP2A, TOP2B, TOPBP1, TPR, TPSG1, TPX2, TRRAP, TTK, TUBA1B, TUBB, UBP1, UBQLN4, UBR4, UBR5, UBXN7, USP24, USP48, VPS13B, VPS13C,
VPS13D, WASH5P, WDR26, WNK1, XPO1, XPR1, YWHAQ, ZBTB38, ZC3H11A, ZDHHC17, ZFP91, ZKSCAN1, ZKSCAN8, ZMYM4, ZNF117, ZNF207, ZNF528, ZNF609, ZNF621, ZNF664, ZNF704, ZNF736, ZNF767P, ZNF853
